Organism: Homo sapiens
Source: Harmonizome dataset NURSA Protein Complexes
Set type: protein complex
Association: protein-protein complex associations by identification of protein in complex recovered using IP-MS
Measurement: protein complex by immuno-precipitation followed by mass spectrometry

Genes (73):
ACTB, AKAP13, APEH, ATAD3B, CLCF1, CLTA, CLTC, CMTR1, CSTA, DCD, DDB1, DHX15, DNAJC1, DSG2, EEF1A1, EIF4ENIF1, EXOSC4, FLNA, FLNB, HDAC1, HNRNPU, HRNR, HSD17B4, HSP90AB1, HSPA1A,
HSPA2, HSPA6, HSPA8, HSPB1, JUP, LMNA, LYZ, MTHFS, NAV2, NMNAT1, NPM1, OBSCN, OR14A16, PABIR1, PCMTD2, QRICH2, RAB37, RASGRF1, RECQL, RPL18, RPL7, RPS4X, RPS8, SERPINC1, SET,
SHROOM3, SLCO2B1, SPACA7, SYNE2, TBC1D10A, TBC1D20, TOP2B, TRA2A, TRIM21, TUBA1C, TUBA3E, TUBB, TUBB2A, TUBB3, TUBB4B, TUBB6, UBQLN4, VIM, VPS13B, WNK3, ZFPM2, ZNF106, ZNF552

Gene list: BL1519 (FTSJD2)
